# PAX5 (paired box 5) (part 3 of 7)

Organism: Homo sapiens
Source: GTRD 20.06
Method: at least one ChIP-seq meta-cluster of the factor in the promoter, -1000 to +100 bp from the transcription start site

Bound genes, continued:
ENSG00000251301, ENSG00000251317, ENSG00000251396, ENSG00000251431, ENSG00000251445, ENSG00000251535, ENSG00000251537, ENSG00000251550, ENSG00000251553, ENSG00000251569, ENSG00000251604, ENSG00000251635, ENSG00000251661, ENSG00000251974, ENSG00000252139, ENSG00000252211, ENSG00000252410, ENSG00000253120, ENSG00000253125, ENSG00000253133, ENSG00000253172, ENSG00000253234, ENSG00000253257, ENSG00000253265, ENSG00000253269,
ENSG00000253320, ENSG00000253364, ENSG00000253390, ENSG00000253395, ENSG00000253445, ENSG00000253454, ENSG00000253460, ENSG00000253477, ENSG00000253535, ENSG00000253549, ENSG00000253553, ENSG00000253582, ENSG00000253603, ENSG00000253618, ENSG00000253633, ENSG00000253653, ENSG00000253669, ENSG00000253691, ENSG00000253695, ENSG00000253720, ENSG00000253817, ENSG00000253852, ENSG00000253906, ENSG00000253907, ENSG00000253917,
ENSG00000253920, ENSG00000253923, ENSG00000253924, ENSG00000253966, ENSG00000253981, ENSG00000254027, ENSG00000254079, ENSG00000254240, ENSG00000254271, ENSG00000254333, ENSG00000254363, ENSG00000254396, ENSG00000254455, ENSG00000254483, ENSG00000254536, ENSG00000254537, ENSG00000254607, ENSG00000254610, ENSG00000254635, ENSG00000254678, ENSG00000254692, ENSG00000254699, ENSG00000254725, ENSG00000254732, ENSG00000254762,
ENSG00000254779, ENSG00000254791, ENSG00000254854, ENSG00000254860, ENSG00000254871, ENSG00000254924, ENSG00000254929, ENSG00000254979, ENSG00000254985, ENSG00000255054, ENSG00000255073, ENSG00000255093, ENSG00000255104, ENSG00000255121, ENSG00000255136, ENSG00000255139, ENSG00000255144, ENSG00000255145, ENSG00000255174, ENSG00000255198, ENSG00000255234, ENSG00000255236, ENSG00000255239, ENSG00000255254, ENSG00000255267,
ENSG00000255292, ENSG00000255299, ENSG00000255300, ENSG00000255339, ENSG00000255427, ENSG00000255432, ENSG00000255439, ENSG00000255507, ENSG00000255508, ENSG00000255513, ENSG00000255517, ENSG00000255518, ENSG00000255539, ENSG00000255568, ENSG00000255627, ENSG00000255663, ENSG00000255760, ENSG00000255835, ENSG00000255872, ENSG00000255921, ENSG00000255966, ENSG00000255968, ENSG00000255992, ENSG00000256028, ENSG00000256073,
ENSG00000256100, ENSG00000256108, ENSG00000256128, ENSG00000256164, ENSG00000256206, ENSG00000256237, ENSG00000256311, ENSG00000256377, ENSG00000256407, ENSG00000256500, ENSG00000256514, ENSG00000256552, ENSG00000256591, ENSG00000256594, ENSG00000256632, ENSG00000256640, ENSG00000256646, ENSG00000256725, ENSG00000256742, ENSG00000256774, ENSG00000256810, ENSG00000256825, ENSG00000256837, ENSG00000256843, ENSG00000256861,
ENSG00000256892, ENSG00000256950, ENSG00000256966, ENSG00000257052, ENSG00000257129, ENSG00000257135, ENSG00000257155, ENSG00000257169, ENSG00000257221, ENSG00000257252, ENSG00000257275, ENSG00000257303, ENSG00000257327, ENSG00000257336, ENSG00000257341, ENSG00000257342, ENSG00000257355, ENSG00000257379, ENSG00000257415, ENSG00000257433, ENSG00000257489, ENSG00000257545, ENSG00000257569, ENSG00000257622, ENSG00000257643,
ENSG00000257657, ENSG00000257718, ENSG00000257800, ENSG00000257808, ENSG00000257830, ENSG00000257839, ENSG00000257921, ENSG00000257924, ENSG00000257935, ENSG00000257989, ENSG00000258017, ENSG00000258044, ENSG00000258048, ENSG00000258072, ENSG00000258082, ENSG00000258101, ENSG00000258186, ENSG00000258256, ENSG00000258285, ENSG00000258311, ENSG00000258325, ENSG00000258373, ENSG00000258376, ENSG00000258384, ENSG00000258446,
ENSG00000258457, ENSG00000258465, ENSG00000258469, ENSG00000258529, ENSG00000258539, ENSG00000258568, ENSG00000258569, ENSG00000258615, ENSG00000258623, ENSG00000258633, ENSG00000258653, ENSG00000258655, ENSG00000258658, ENSG00000258665, ENSG00000258666, ENSG00000258674, ENSG00000258675, ENSG00000258677, ENSG00000258691, ENSG00000258704, ENSG00000258728, ENSG00000258744, ENSG00000258748, ENSG00000258777, ENSG00000258790,
ENSG00000258863, ENSG00000258881, ENSG00000258924, ENSG00000258957, ENSG00000258982, ENSG00000258999, ENSG00000259003, ENSG00000259013, ENSG00000259053, ENSG00000259054, ENSG00000259059, ENSG00000259060, ENSG00000259066, ENSG00000259080, ENSG00000259084, ENSG00000259088, ENSG00000259096, ENSG00000259115, ENSG00000259130, ENSG00000259132, ENSG00000259155, ENSG00000259162, ENSG00000259164, ENSG00000259171, ENSG00000259215,
ENSG00000259242, ENSG00000259251, ENSG00000259308, ENSG00000259316, ENSG00000259319, ENSG00000259347, ENSG00000259349, ENSG00000259404, ENSG00000259424, ENSG00000259467, ENSG00000259474, ENSG00000259521, ENSG00000259522, ENSG00000259577, ENSG00000259580, ENSG00000259595, ENSG00000259609, ENSG00000259632, ENSG00000259637, ENSG00000259641, ENSG00000259685, ENSG00000259687, ENSG00000259700, ENSG00000259709, ENSG00000259712,
ENSG00000259717, ENSG00000259747, ENSG00000259753, ENSG00000259784, ENSG00000259788, ENSG00000259799, ENSG00000259826, ENSG00000259827, ENSG00000259843, ENSG00000259844, ENSG00000259863, ENSG00000259867, ENSG00000259943, ENSG00000259953, ENSG00000259984, ENSG00000260000, ENSG00000260005, ENSG00000260007, ENSG00000260018, ENSG00000260031, ENSG00000260051, ENSG00000260057, ENSG00000260081, ENSG00000260093, ENSG00000260101,
ENSG00000260103, ENSG00000260159, ENSG00000260170, ENSG00000260213, ENSG00000260233, ENSG00000260274, ENSG00000260281, ENSG00000260282, ENSG00000260285, ENSG00000260342, ENSG00000260350, ENSG00000260352, ENSG00000260371, ENSG00000260404, ENSG00000260411, ENSG00000260420, ENSG00000260430, ENSG00000260475, ENSG00000260479, ENSG00000260493, ENSG00000260498, ENSG00000260519, ENSG00000260526, ENSG00000260537, ENSG00000260565,
ENSG00000260572, ENSG00000260608, ENSG00000260650, ENSG00000260657, ENSG00000260669, ENSG00000260678, ENSG00000260714, ENSG00000260729, ENSG00000260735, ENSG00000260742, ENSG00000260774, ENSG00000260778, ENSG00000260803, ENSG00000260806, ENSG00000260828, ENSG00000260927, ENSG00000260990, ENSG00000260992, ENSG00000261002, ENSG00000261029, ENSG00000261054, ENSG00000261067, ENSG00000261071, ENSG00000261202, ENSG00000261220,
ENSG00000261315, ENSG00000261416, ENSG00000261420, ENSG00000261423, ENSG00000261427, ENSG00000261431, ENSG00000261459, ENSG00000261471, ENSG00000261485, ENSG00000261514, ENSG00000261553, ENSG00000261575, ENSG00000261595, ENSG00000261606, ENSG00000261691, ENSG00000261717, ENSG00000261832, ENSG00000261884, ENSG00000261886, ENSG00000262099, ENSG00000262420, ENSG00000262481, ENSG00000262560, ENSG00000262587, ENSG00000262633,
ENSG00000262660, ENSG00000262678, ENSG00000262691, ENSG00000262708, ENSG00000262728, ENSG00000262810, ENSG00000262879, ENSG00000262903, ENSG00000263020, ENSG00000263063, ENSG00000263212, ENSG00000263293, ENSG00000263307, ENSG00000263366, ENSG00000263370, ENSG00000263620, ENSG00000263627, ENSG00000263682, ENSG00000263798, ENSG00000263809, ENSG00000263862, ENSG00000263884, ENSG00000263917, ENSG00000263934, ENSG00000264031,
ENSG00000264070, ENSG00000264148, ENSG00000264187, ENSG00000264300, ENSG00000264435, ENSG00000264488, ENSG00000264538, ENSG00000264589, ENSG00000264772, ENSG00000264860, ENSG00000264920, ENSG00000265008, ENSG00000265028, ENSG00000265257, ENSG00000265342, ENSG00000265401, ENSG00000265451, ENSG00000265690, ENSG00000265799, ENSG00000265818, ENSG00000265888, ENSG00000266013, ENSG00000266036, ENSG00000266202, ENSG00000266302,
ENSG00000266561, ENSG00000266824, ENSG00000266844, ENSG00000266865, ENSG00000266904, ENSG00000266913, ENSG00000266929, ENSG00000266933, ENSG00000266950, ENSG00000266955, ENSG00000266969, ENSG00000267001, ENSG00000267002, ENSG00000267022, ENSG00000267059, ENSG00000267110, ENSG00000267113, ENSG00000267120, ENSG00000267121, ENSG00000267140, ENSG00000267144, ENSG00000267146, ENSG00000267173, ENSG00000267174, ENSG00000267179,
ENSG00000267191, ENSG00000267194, ENSG00000267228, ENSG00000267239, ENSG00000267261, ENSG00000267264, ENSG00000267268, ENSG00000267278, ENSG00000267280, ENSG00000267282, ENSG00000267292, ENSG00000267312, ENSG00000267314, ENSG00000267321, ENSG00000267322, ENSG00000267325, ENSG00000267334, ENSG00000267336, ENSG00000267360, ENSG00000267395, ENSG00000267396, ENSG00000267402, ENSG00000267416, ENSG00000267422, ENSG00000267426,
ENSG00000267472, ENSG00000267475, ENSG00000267477, ENSG00000267484, ENSG00000267487, ENSG00000267507, ENSG00000267519, ENSG00000267532, ENSG00000267552, ENSG00000267570, ENSG00000267581, ENSG00000267582, ENSG00000267583, ENSG00000267598, ENSG00000267653, ENSG00000267654, ENSG00000267658, ENSG00000267676, ENSG00000267699, ENSG00000267740, ENSG00000267750, ENSG00000267751, ENSG00000267764, ENSG00000267775, ENSG00000267778,
ENSG00000267797, ENSG00000267827, ENSG00000267852, ENSG00000267858, ENSG00000267905, ENSG00000267986, ENSG00000268061, ENSG00000268107, ENSG00000268133, ENSG00000268163, ENSG00000268173, ENSG00000268186, ENSG00000268230, ENSG00000268266, ENSG00000268267, ENSG00000268364, ENSG00000268400, ENSG00000268510, ENSG00000268643, ENSG00000268744, ENSG00000268750, ENSG00000268758, ENSG00000268784, ENSG00000268790, ENSG00000268804,
ENSG00000268858, ENSG00000268870, ENSG00000268889, ENSG00000269021, ENSG00000269026, ENSG00000269038, ENSG00000269054, ENSG00000269107, ENSG00000269110, ENSG00000269139, ENSG00000269148, ENSG00000269181, ENSG00000269188, ENSG00000269243, ENSG00000269303, ENSG00000269307, ENSG00000269321, ENSG00000269388, ENSG00000269403, ENSG00000269473, ENSG00000269476, ENSG00000269514, ENSG00000269533, ENSG00000269547, ENSG00000269549,
ENSG00000269590, ENSG00000269737, ENSG00000269749, ENSG00000269755, ENSG00000269800, ENSG00000269859, ENSG00000269921, ENSG00000269939, ENSG00000269954, ENSG00000269961, ENSG00000269968, ENSG00000270024, ENSG00000270084, ENSG00000270136, ENSG00000270149, ENSG00000270177, ENSG00000270209, ENSG00000270269, ENSG00000270282, ENSG00000270299, ENSG00000270316, ENSG00000270332, ENSG00000270344, ENSG00000270381, ENSG00000270409,
ENSG00000270419, ENSG00000270449, ENSG00000270513, ENSG00000270532, ENSG00000270591, ENSG00000270604, ENSG00000270607, ENSG00000270673, ENSG00000270690, ENSG00000270708, ENSG00000270745, ENSG00000270748, ENSG00000270753, ENSG00000270761, ENSG00000270775, ENSG00000270876, ENSG00000270889, ENSG00000270896, ENSG00000270975, ENSG00000270982, ENSG00000271022, ENSG00000271028, ENSG00000271040, ENSG00000271086, ENSG00000271099,
ENSG00000271115, ENSG00000271119, ENSG00000271163, ENSG00000271192, ENSG00000271200, ENSG00000271278, ENSG00000271335, ENSG00000271361, ENSG00000271380, ENSG00000271402, ENSG00000271443, ENSG00000271474, ENSG00000271538, ENSG00000271576, ENSG00000271707, ENSG00000271727, ENSG00000271741, ENSG00000271784, ENSG00000271853, ENSG00000271855, ENSG00000271888, ENSG00000271918, ENSG00000271938, ENSG00000271949, ENSG00000271991,
ENSG00000272057, ENSG00000272081, ENSG00000272086, ENSG00000272104, ENSG00000272139, ENSG00000272145, ENSG00000272146, ENSG00000272162, ENSG00000272172, ENSG00000272192, ENSG00000272195, ENSG00000272205, ENSG00000272259, ENSG00000272269, ENSG00000272273, ENSG00000272277, ENSG00000272282, ENSG00000272384, ENSG00000272410, ENSG00000272438, ENSG00000272446, ENSG00000272459, ENSG00000272476, ENSG00000272502, ENSG00000272523,
ENSG00000272524, ENSG00000272525, ENSG00000272556, ENSG00000272562, ENSG00000272617, ENSG00000272645, ENSG00000272647, ENSG00000272657, ENSG00000272662, ENSG00000272663, ENSG00000272677, ENSG00000272679, ENSG00000272693, ENSG00000272710, ENSG00000272721, ENSG00000272734, ENSG00000272741, ENSG00000272752, ENSG00000272762, ENSG00000272772, ENSG00000272789, ENSG00000272800, ENSG00000272822, ENSG00000272834, ENSG00000272853,
ENSG00000272869, ENSG00000272884, ENSG00000272888, ENSG00000272894, ENSG00000272896, ENSG00000272916, ENSG00000272921, ENSG00000272931, ENSG00000272933, ENSG00000272967, ENSG00000272969, ENSG00000272980, ENSG00000272994, ENSG00000273004, ENSG00000273015, ENSG00000273025, ENSG00000273047, ENSG00000273049, ENSG00000273066, ENSG00000273106, ENSG00000273129, ENSG00000273137, ENSG00000273154, ENSG00000273155, ENSG00000273179,
ENSG00000273184, ENSG00000273189, ENSG00000273217, ENSG00000273249, ENSG00000273269, ENSG00000273270, ENSG00000273272, ENSG00000273297, ENSG00000273299, ENSG00000273341, ENSG00000273345, ENSG00000273432, ENSG00000273472, ENSG00000273512, ENSG00000273537, ENSG00000273571, ENSG00000273596, ENSG00000273674, ENSG00000273734, ENSG00000273784, ENSG00000273812, ENSG00000273851, ENSG00000273860, ENSG00000274075, ENSG00000274086,
ENSG00000274259, ENSG00000274293, ENSG00000274322, ENSG00000274430, ENSG00000274547, ENSG00000274605, ENSG00000274748, ENSG00000274760, ENSG00000274798, ENSG00000274922, ENSG00000275029, ENSG00000275033, ENSG00000275198, ENSG00000275254, ENSG00000275294, ENSG00000275307, ENSG00000275386, ENSG00000275406, ENSG00000275559, ENSG00000275613, ENSG00000275625, ENSG00000275645, ENSG00000275646, ENSG00000275674, ENSG00000275693,
ENSG00000275871, ENSG00000275942, ENSG00000275944, ENSG00000276087, ENSG00000276089, ENSG00000276100, ENSG00000276116, ENSG00000276141, ENSG00000276210, ENSG00000276302, ENSG00000276494, ENSG00000276528, ENSG00000276563, ENSG00000276718, ENSG00000276784, ENSG00000276805, ENSG00000276841, ENSG00000276958, ENSG00000276965, ENSG00000276991, ENSG00000277072, ENSG00000277108, ENSG00000277142, ENSG00000277188, ENSG00000277324,
ENSG00000277444, ENSG00000277460, ENSG00000277465, ENSG00000277496, ENSG00000277502, ENSG00000277511, ENSG00000277524, ENSG00000277572, ENSG00000277599, ENSG00000277602, ENSG00000277718, ENSG00000277752, ENSG00000277766, ENSG00000277782, ENSG00000277826, ENSG00000277828, ENSG00000277830, ENSG00000277922, ENSG00000277941, ENSG00000278013, ENSG00000278041, ENSG00000278050, ENSG00000278077, ENSG00000278144, ENSG00000278151,
ENSG00000278206, ENSG00000278400, ENSG00000278454, ENSG00000278665, ENSG00000278773, ENSG00000278813, ENSG00000278861, ENSG00000278863, ENSG00000278866, ENSG00000278893, ENSG00000278918, ENSG00000278922, ENSG00000278938, ENSG00000278951, ENSG00000278952, ENSG00000278954, ENSG00000278962, ENSG00000278966, ENSG00000278982, ENSG00000278986, ENSG00000279019, ENSG00000279023, ENSG00000279048, ENSG00000279063, ENSG00000279069,
ENSG00000279086, ENSG00000279103, ENSG00000279114, ENSG00000279119, ENSG00000279140, ENSG00000279155, ENSG00000279157, ENSG00000279161, ENSG00000279164, ENSG00000279171, ENSG00000279174, ENSG00000279198, ENSG00000279204, ENSG00000279212, ENSG00000279227, ENSG00000279229, ENSG00000279243, ENSG00000279250, ENSG00000279257, ENSG00000279259, ENSG00000279281, ENSG00000279283, ENSG00000279286, ENSG00000279300, ENSG00000279306,
ENSG00000279329, ENSG00000279337, ENSG00000279368, ENSG00000279386, ENSG00000279401, ENSG00000279407, ENSG00000279410, ENSG00000279422, ENSG00000279430, ENSG00000279431, ENSG00000279446, ENSG00000279465, ENSG00000279473, ENSG00000279474, ENSG00000279491, ENSG00000279539, ENSG00000279550, ENSG00000279576, ENSG00000279581, ENSG00000279584, ENSG00000279587, ENSG00000279588, ENSG00000279599, ENSG00000279601, ENSG00000279602,
ENSG00000279605, ENSG00000279609, ENSG00000279613, ENSG00000279617, ENSG00000279620, ENSG00000279630, ENSG00000279656, ENSG00000279673, ENSG00000279684, ENSG00000279689, ENSG00000279691, ENSG00000279693, ENSG00000279705, ENSG00000279708, ENSG00000279722, ENSG00000279742, ENSG00000279748, ENSG00000279753, ENSG00000279775, ENSG00000279781, ENSG00000279799, ENSG00000279803, ENSG00000279827, ENSG00000279840, ENSG00000279865,
ENSG00000279877, ENSG00000279879, ENSG00000279886, ENSG00000279901, ENSG00000279908, ENSG00000279939, ENSG00000279946, ENSG00000279951, ENSG00000279988, ENSG00000279992, ENSG00000280010, ENSG00000280014, ENSG00000280023, ENSG00000280033, ENSG00000280046, ENSG00000280053, ENSG00000280092, ENSG00000280129, ENSG00000280148, ENSG00000280149, ENSG00000280152, ENSG00000280153, ENSG00000280161, ENSG00000280166, ENSG00000280186,
ENSG00000280187, ENSG00000280194, ENSG00000280198, ENSG00000280211, ENSG00000280214, ENSG00000280221, ENSG00000280233, ENSG00000280277, ENSG00000280303, ENSG00000280309, ENSG00000280326, ENSG00000280331, ENSG00000280332, ENSG00000280367, ENSG00000280376, ENSG00000280401, ENSG00000280417, ENSG00000280419, ENSG00000280420, ENSG00000280422, ENSG00000280426, ENSG00000280429, ENSG00000280431, ENSG00000280432, ENSG00000280440,
ENSG00000280453, ENSG00000280530, ENSG00000280571, ENSG00000280607, ENSG00000280671, ENSG00000280717, ENSG00000280755, ENSG00000280852, ENSG00000280890, ENSG00000280893, ENSG00000280916, ENSG00000280968, ENSG00000280987, ENSG00000281010, ENSG00000281126, ENSG00000281311, ENSG00000281348, ENSG00000281501, ENSG00000281741, ENSG00000281760, ENSG00000281873, ENSG00000282199, ENSG00000282278, ENSG00000282527, ENSG00000282682,
ENSG00000282827, ENSG00000282836, ENSG00000282840, ENSG00000282975, ENSG00000282988, ENSG00000282996, ENSG00000283010, ENSG00000283097, ENSG00000283138, ENSG00000283143, ENSG00000283189, ENSG00000283201, ENSG00000283208, ENSG00000283220, ENSG00000283224, ENSG00000283233, ENSG00000283251, ENSG00000283265, ENSG00000283299, ENSG00000283321, ENSG00000283352, ENSG00000283402, ENSG00000283411, ENSG00000283479, ENSG00000283515,
ENSG00000283549, ENSG00000283563, ENSG00000283580, ENSG00000283590, ENSG00000283619, ENSG00000283635, ENSG00000283679, ENTPD1, ENTPD1-AS1, ENTPD2, ENTPD3-AS1, ENTPD4, ENTPD5, ENTPD6, ENTPD7, ENTR1, ENTREP3, ENY2, EOGT, EOLA1, EOLA1-DT, EOLA2, EOLA2-DT, EOMES, EP300,
EP300-AS1, EP400, EP400P1, EPAS1, EPB41, EPB41L2, EPB41L4B, EPB41L5, EPC1, EPC1-AS1, EPC2, EPCIP-AS1, EPDR1, EPG5, EPHA10, EPHA2, EPHA3, EPHB1, EPHB3, EPHB4, EPHB6, EPHX1, EPHX2, EPHX3, EPM2A,
EPM2A-DT, EPM2AIP1, EPN1, EPN2, EPN2-AS1, EPOP, EPOR, EPRS1, EPS15, EPS15L1, EPS8, EPS8L1, EPS8L2, EPSTI1, ERAL1, ERAP1, ERBB2, ERBB3, ERBIN, ERC1, ERC2, ERCC1, ERCC2, ERCC3, ERCC4,
ERCC5, ERCC6, ERCC6L, ERCC6L2, ERCC6L2-AS1, ERCC8, ERF, ERFE, ERG, ERG28, ERGIC1, ERGIC3, ERH, ERI1, ERI2, ERI3, ERICH1, ERICH3, ERICH6, ERICH6-AS1, ERLEC1, ERLIN1, ERLIN2, ERLN, ERMAP,
ERMARD, ERMN, ERMP1, ERN1, ERN2, ERO1A, ERO1B, ERP29, ERP44, ERRFI1, ERV3-1, ERVK3-1, ESAM, ESAM-AS1, ESCO1, ESCO2, ESF1, ESPL1, ESPN, ESPNL, ESR1, ESR2, ESRP1, ESRP2, ESRRA,
ESRRG, ESS2, ESYT1, ESYT2, ETAA1, ETF1, ETFA, ETFB, ETFBKMT, ETFDH, ETFRF1, ETHE1, ETNK1, ETNK1-DT, ETS1, ETS2, ETV2, ETV3, ETV4, ETV5, ETV6, EVA1A-AS, EVA1B, EVC, EVC2,
EVI2A, EVI2B, EVI5, EVI5L, EVL, EWSR1, EXD1, EXD2, EXD3, EXO1, EXO5, EXOC1, EXOC2, EXOC3, EXOC3L4, EXOC4, EXOC5, EXOC6, EXOC6B, EXOC7, EXOG, EXOSC1, EXOSC10, EXOSC3, EXOSC4,
EXOSC5, EXOSC6, EXOSC7, EXOSC8, EXOSC8P1, EXOSC9, EXT1, EXT2, EXTL2, EXTL3, EXTL3-AS1, EYA1, EYA2, EYA3, EYA4, EZH2, EZR, EZR-AS1, F12, F2R, F2RL3, F3, F5, F8, FA2H,
FAABTP, FAAH, FAAH2, FAAP100, FAAP20, FAAP24, FABP12P1, FABP5, FABP5P3, FABP5P5, FABP6, FADD, FADS1, FADS2, FADS3, FAF1, FAF2, FAH, FAHD1, FAHD2A, FAIM, FALEC, FAM107B, FAM110A, FAM111A,
FAM111A-DT, FAM111B, FAM114A1, FAM114A2, FAM117A, FAM117B, FAM120A, FAM120AOS, FAM120B, FAM120C, FAM124A, FAM131A, FAM131B-AS2, FAM131C, FAM133B, FAM135A, FAM13A, FAM13B, FAM149B1, FAM151B, FAM151B-DT, FAM156A, FAM161A, FAM161B, FAM162A,
FAM163B, FAM167A, FAM168A, FAM168B, FAM171A1, FAM171A2, FAM174A, FAM174A-DT, FAM174B, FAM174C, FAM185A, FAM187A, FAM193A, FAM193B, FAM199X, FAM204A, FAM20A, FAM20B, FAM20C, FAM215A, FAM216A, FAM217B, FAM218A, FAM219A, FAM219B,
FAM21EP, FAM220A, FAM221A, FAM221B, FAM222A, FAM222B, FAM227A, FAM227B, FAM228B, FAM229B, FAM234A, FAM234B, FAM240C, FAM241A, FAM241B, FAM24A, FAM24B, FAM32A, FAM3A, FAM3C, FAM43A, FAM47E, FAM50A, FAM53A, FAM53B,
FAM53B-AS1, FAM66B, FAM76A, FAM76B, FAM78A, FAM78B, FAM81A, FAM86B3P, FAM86C1P, FAM86C2P, FAM86DP, FAM86EP, FAM86FP, FAM86HP, FAM86JP, FAM86MP, FAM89A, FAM8A1, FAM90A1, FAM91A1, FAM9B, FAN1, FANCA, FANCB, FANCD2,
FANCE, FANCG, FANCI, FANCL, FANCM, FANK1, FAR1, FAR2, FAR2-AS1, FARP2, FARS2, FARS2-AS2, FARSA, FAS, FASN, FASTK, FASTKD1, FASTKD2, FASTKD3, FASTKD4, FASTKD5, FAT1, FAT2, FAU, FAUP4,
FAXC, FBF1, FBH1, FBL, FBLN7, FBN1, FBP1, FBRS, FBRSL1, FBXL12, FBXL13, FBXL14, FBXL16, FBXL17, FBXL18, FBXL19, FBXL19-AS1, FBXL2, FBXL20, FBXL3, FBXL4, FBXL5, FBXL6, FBXL8, FBXL9P,
FBXO10, FBXO11, FBXO15, FBXO16, FBXO17, FBXO2, FBXO21, FBXO22, FBXO24, FBXO25, FBXO27, FBXO28, FBXO3, FBXO30, FBXO31, FBXO32, FBXO33, FBXO34, FBXO34-AS1, FBXO36, FBXO38, FBXO4, FBXO41, FBXO42, FBXO43,
FBXO44, FBXO45, FBXO46, FBXO48, FBXO5, FBXO6, FBXO7, FBXO8, FBXO9, FBXW11, FBXW2, FBXW4, FBXW5, FBXW7, FBXW8, FBXW9, FCAMR, FCER1G, FCER2, FCF1, FCGRT, FCHO1, FCHO2, FCHSD1, FCHSD2,
FCMR, FCRL1, FCRL2, FCRL3, FCRL4, FCRL5, FCRL6, FCRLA, FCRLB, FCSK, FDFT1, FDPS, FDPSP9, FDX1, FDX2, FDXACB1, FDXR, FECH, FEM1A, FEM1B, FEM1C, FEN1, FENDRR, FER, FER1L4,
FERMT1, FERMT2, FERMT3, FERRY3, FES, FGD2, FGD3, FGD4, FGD5-AS1, FGD6, FGF11, FGF12-AS1, FGF14-AS2, FGF14-IT1, FGF18, FGF2, FGF20, FGF22, FGF5, FGF8, FGF9, FGFBP2, FGFR1, FGFR1OP2, FGFR3,
FGFR4, FGFRL1, FGGY, FGR, FH, FHAD1, FHDC1, FHIP1A, FHIP1A-DT, FHIP1B, FHIP2A, FHIP2B, FHIT, FHL1, FHL1P1, FHL2, FHOD1, FHOD3, FIBCD1, FIBP, FICD, FIG4, FIGLA, FIGNL1, FILIP1L,
FIP1L1, FIRRE, FIRRM, FIS1, FITM2, FIZ1, FJX1, FKBP10, FKBP11, FKBP14, FKBP15, FKBP1A, FKBP1B, FKBP2, FKBP3, FKBP4, FKBP5, FKBP7, FKBP8, FKBPL, FKRP, FKTN, FKTN-AS1, FLCN, FLI1,
FLII, FLJ13224, FLJ30679, FLJ38576, FLJ46284, FLNA, FLNB, FLNC, FLNC-AS1, FLOT1, FLOT2, FLRT3, FLT3, FLT3LG, FLVCR1, FLVCR1-DT, FLVCR2, FLYWCH1, FLYWCH1-AS1, FLYWCH2, FMC1, FMC1-LUC7L2, FMN1, FMN2, FMNL1,
FMNL2, FMNL3, FMO4, FMO5, FMR1, FMR1-AS1, FN1, FN3KRP, FNBP1, FNBP4, FNDC1, FNDC1-AS1, FNDC11, FNDC3A, FNDC3B, FNDC5, FNIP1, FNIP2, FNTA, FNTB, FO704657.1, FOCAD, FOCAD-AS1, FOS, FOSB,
FOSL1, FOSL2, FOXA3, FOXC1, FOXD3-AS1, FOXF1, FOXJ2, FOXJ3, FOXK1, FOXK2, FOXL1, FOXM1, FOXN2, FOXN3, FOXN3-AS1, FOXO1, FOXO1B, FOXO3, FOXO4, FOXP1, FOXP2, FOXP4, FOXP4-AS1, FOXRED1, FOXRED2,
FPGS, FPGT, FPGT-TNNI3K, FPR1, FRA10AC1, FRAS1, FRAT1, FRAT2, FREY1, FRG1, FRG1-DT, FRG1BP, FRG1CP, FRG1HP, FRMD4A, FRMD4B, FRMD5, FRMD6, FRMD6-AS1, FRMD8, FRMPD2, FRRS1, FRS2, FRS3, FRY,
FRYL, FSAF1, FSCN1, FSD1, FSD1L, FSD2, FSIP1, FSIP2, FST, FSTL3, FSTL5, FTCD, FTCDNL1, FTH1, FTL, FTO, FTSJ1, FTSJ3, FTX, FUBP1, FUBP3, FUCA1, FUCA2, FUNDC2, FUOM,
FURIN, FUS, FUT4, FUT7, FUT8, FUZ, FXN, FXR1, FXR2, FXYD2, FXYD5, FXYD6, FYCO1, FYN, FYRD1, FYTTD1, FZD1, FZD3, FZD4, FZD4-DT, FZD5, FZD6, FZD7, FZD8, FZD9,
FZR1, G0S2, G2E3, G3BP1, G3BP2, G6PC3, G6PD, GAA, GAB1, GAB2, GABARAP, GABARAPL1, GABARAPL2, GABBR1, GABBR2, GABPA, GABPB1, GABPB2, GABRA3, GAD1, GAD2, GADD45A, GADD45B, GADD45G, GADD45GIP1,
GADL1, GAK, GAL, GAL3ST1, GALC, GALE, GALK1, GALK2, GALNS, GALNT1, GALNT10, GALNT11, GALNT12, GALNT14, GALNT16, GALNT18, GALNT2, GALNT3, GALNT4, GALNT5, GALNT6, GALNT7, GALNT7-DT, GALNT9, GALP,
GALT, GAMT, GAN, GANAB, GANC, GAPDH, GAPVD1, GAR1, GAR1-DT, GAREM1, GAREM2, GARIN5A, GARNL3, GARRE1, GARS1, GART, GAS1, GAS1RR, GAS2, GAS2L1, GAS2L3, GAS5, GAS7, GATA1, GATA3,
GATA3-AS1, GATA6-AS1, GATAD1, GATAD2A, GATAD2B, GATB, GATC, GATD1, GATD1-DT, GATD3, GATM, GBA1, GBA1LP, GBGT1, GBP1, GBP1P1, GBP4, GBP5, GBP6, GCA, GCAT, GCAWKR, GCC1, GCC2, GCC2-AS1,
GCDH, GCFC2, GCH1, GCHFR, GCLC, GCLM, GCN1, GCNT1, GCSAM, GCSH, GDAP1, GDAP2, GDE1, GDF15, GDF3, GDF5, GDF9, GDI1, GDI2, GDNF, GDPD1, GDPD3, GDPD5, GDPGP1, GEM,
GEMIN2, GEMIN4, GEMIN5, GEMIN6, GEMIN7, GEMIN8, GEN1, GET1, GET3, GET4, GFAP, GFER, GFI1, GFI1B, GFM1, GFM2, GFOD1, GFOD2, GFOD3P, GFPT1, GFRA1, GFRA2, GFUS, GGA1, GGA2,
GGA3, GGACT, GGCT, GGCTP1, GGCX, GGH, GGNBP2, GGPS1, GGT1, GH1, GHDC, GHITM, GHR, GHRHR, GHRL, GHRLOS, GID4, GID8, GIGYF1, GIGYF2, GIHCG, GIMAP2, GIMAP5, GIN1, GINM1,
GINS1, GINS3, GINS4, GIPC1, GIPC2, GIPR, GIRGL, GIT1, GIT2, GJA3, GJA4, GJC1, GK, GK3, GK5, GKAP1, GLA, GLB1, GLB1L, GLB1L3, GLCCI1, GLCE, GLDC, GLE1, GLG1,
GLI1, GLI3, GLI4, GLIPR1, GLIPR1L1, GLIPR1L2, GLIPR2, GLIS1, GLIS2, GLIS3, GLMN, GLO1, GLOD4, GLP2R, GLRA1, GLRX, GLRX2, GLRX3, GLRX5, GLS, GLS2, GLT1D1, GLT8D1, GLT8D2, GLTC1,
GLTP, GLUD1, GLUD1P3, GLUL, GLYATL1-AS1, GLYCTK, GLYR1, GM2A, GMCL1, GMDS, GMDS-DT, GMEB1, GMEB2, GMFB, GMFG, GMIP, GMNN, GMPPA, GMPPB, GMPR, GMPR2, GMPS, GNA11, GNA12, GNA13,
GNA15, GNA15-DT, GNAI2, GNAI3, GNAL, GNAS, GNAS-AS1, GNAT1, GNAZ, GNB1, GNB1-DT, GNB1L, GNB2, GNB3, GNB4, GNB5, GNE, GNG10, GNG12-AS1, GNG13, GNG2, GNG5, GNG7, GNGT2, GNL1,
GNL2, GNL3, GNL3L, GNLY, GNMT, GNPAT, GNPDA1, GNPDA2, GNPNAT1, GNPTAB, GNPTG, GNRHR2, GNS, GOLGA1, GOLGA2, GOLGA3, GOLGA4, GOLGA4-AS1, GOLGA5, GOLGA7, GOLGA8A, GOLGA8B, GOLGA8M, GOLGB1, GOLIM4,
GOLM1, GOLM2, GOLPH3, GOLPH3L, GOLT1A, GOLT1B, GON4L, GON7, GOPC, GORAB, GORAB-AS1, GORASP1, GORASP2, GOSR1, GOSR2, GOT1, GOT1-DT, GOT2, GP1BA, GPAA1, GPALPP1, GPAM, GPANK1, GPAT3, GPAT4,
GPATCH11, GPATCH2, GPATCH2L, GPATCH3, GPATCH4, GPATCH8, GPBP1, GPBP1L1, GPC2, GPCPD1, GPD1L, GPD2, GPER1, GPHN, GPHRA, GPHRB, GPI, GPKOW, GPLD1, GPM6B, GPN1, GPN2, GPN3, GPNMB, GPR107,
GPR108, GPR132, GPR137, GPR137C, GPR141, GPR146, GPR15, GPR153, GPR155, GPR156, GPR157, GPR158, GPR160, GPR171, GPR176, GPR176-DT, GPR18, GPR180, GPR183, GPR19, GPR199P, GPR3, GPR35, GPR37, GPR4,
GPR55, GPR6, GPR62, GPR63, GPR65, GPR82, GPR84, GPR89P, GPRASP3, GPRC5B, GPRC5C, GPRIN1, GPS1, GPS2, GPSM1, GPSM2, GPSM3, GPT2, GPX1, GPX3, GPX4, GRAMD1A, GRAMD1B, GRAMD1C, GRAMD2A,
GRAMD2B, GRAMD4, GRAMD4P8, GRAP2, GRB2, GRB7, GREB1L, GREB1L-DT, GRHL1, GRHL3, GRHPR, GRIA2, GRID2IP, GRIFIN, GRIK4, GRIN1, GRIN2A, GRIN2C, GRIN3B, GRINA, GRIPAP1, GRK1, GRK2, GRK3, GRK3-AS1,
GRK4, GRK5, GRK6, GRM4, GRM8, GRN, GRPEL1, GRPEL2, GRPR, GRSF1, GRWD1, GSAP, GSDMA, GSDMB, GSDMD, GSDME, GSE1, GSEC, GSG1L2, GSK3A, GSK3B, GSK3B-DT, GSKIP, GSN, GSN-AS1,
GSPT1, GSPT2, GSR, GSS, GSTA4, GSTCD, GSTK1, GSTM1, GSTM4, GSTO1, GSTO2, GSTP1, GSTZ1, GSX2, GTF2A1, GTF2A1-AS1, GTF2A2, GTF2B, GTF2E1, GTF2E2, GTF2F1, GTF2F2, GTF2H1, GTF2H2C, GTF2H3,
GTF2H4, GTF2H5, GTF2I, GTF2IP12, GTF2IP3, GTF2IP4, GTF2IRD1, GTF2IRD1P1, GTF2IRD2B, GTF3A, GTF3C1, GTF3C2, GTF3C2-AS2, GTF3C3, GTF3C4, GTF3C5, GTF3C6, GTPBP1, GTPBP2, GTPBP3, GTPBP4, GTPBP6, GTPBP8, GTSE1, GTSE1-DT,
GUCD1, GUCY1A1, GUCY1B1, GUCY1B2, GUCY2D, GUCY2F, GUF1, GUK1, GUSB, GUSBP1, GUSBP11, GUSBP2, GUSBP5, GVINP1, GVQW3, GXYLT1, GXYLT2, GYG1, GYPC, GYS1, GZF1, H1-1, H1-10, H1-2, H1-3,
H1-4, H1-5, H1-9P, H2AC10P, H2AC11, H2AC12, H2AC13, H2AC14, H2AC15, H2AC16, H2AC17, H2AC20, H2AC21, H2AC25, H2AC4, H2AC6, H2AC7, H2AC8, H2AC9P, H2AJ, H2AX, H2AZ1, H2AZ2, H2AZ2-DT, H2BC10,
H2BC11, H2BC12, H2BC13, H2BC14, H2BC15, H2BC16P, H2BC17, H2BC18, H2BC21, H2BC26, H2BC3, H2BC4, H2BC5, H2BC6, H2BC7, H2BC8, H2BC9, H2BP8, H3-3A, H3-3B, H3C1, H3C10, H3C11, H3C12, H3C4,
H3C7, H3C9P, H4C1, H4C13, H4C16, H4C2, H4C3, H4C4, H4C8, H6PD, HAAO, HABP2, HABP4, HACD1, HACD2, HACD3, HACD4, HACE1, HACL1, HACL2, HADH, HADHA, HADHB, HAGH, HAGHL,
HAMP, HAPSTR1, HAR1B, HARBI1, HARS1, HARS2, HAS3, HASPIN, HAT1, HAUS1, HAUS2, HAUS3, HAUS4, HAUS5, HAUS5-DT, HAUS6, HAUS7, HAUS8, HAVCR2, HAX1, HBD, HBEGF, HBP1, HBS1L, HCCS,
HCCS-DT, HCFC1, HCFC1-AS1, HCFC1R1, HCFC2, HCG18, HCG20, HCG22, HCG25, HCG27, HCG9, HCK, HCN3, HCP5, HCRTR1, HCST, HDAC1, HDAC10, HDAC2, HDAC3, HDAC4, HDAC4-AS1, HDAC5, HDAC6, HDAC7
